angiolipoma
Homo sapiens, Harmonizome dataset DISEASES Text-mining Gene-Disease Association Evidence Scores

A lipoma that is a painful subcutaneous nodule, having all other features of a typical lipoma. (Human Disease Ontology, DOID_3616)

Set type: disease
Association: gene-disease associations from automated text-mining of biomedical literature
Measurement: association by text-mining

Genes (15):
- EMCN (endomucin)
- CD34 (CD34 molecule)
- CFD (complement factor D)
- CALD1 (caldesmon 1)
- PAX8 (paired box 8)
- PTPRC (protein tyrosine phosphatase receptor type C)
- SMUG1 (single-strand-selective monofunctional uracil-DNA glycosylase 1)
- FGF23 (fibroblast growth factor 23)
- CCN2 (cellular communication network factor 2)
- VWF (von Willebrand factor)
- NF1 (neurofibromin 1)
- LYZ (lysozyme)
- HBA1 (hemoglobin subunit alpha 1)
- AR (androgen receptor)
- F8 (coagulation factor VIII)
